# Cancer stem cell, Undefined, Ovarian Adenocarcinoma

Organism: Homo sapiens
Source: CellMarker 2.0
Tissue: Undefined
Condition: Ovarian Adenocarcinoma

Marker genes (4):
- CD44 (CD44 molecule (IN blood group)): review (PMID 21125672)
- KIT (KIT proto-oncogene, receptor tyrosine kinase): reported as CD117; review (PMID 21125672)
- MYD88 (MYD88 innate immune signal transduction adaptor): review (PMID 21125672)
- PROM1 (prominin 1): reported as CD133; review (PMID 21125672)

Papers: Cancer stem cells: problems for therapy?. The Journal of pathology 2010 (PMID 21125672)
